bmi
Homo sapiens, Harmonizome dataset GeneRIF Biological Term Annotations

An indicator of body density as determined by the relationship of BODY WEIGHT to BODY HEIGHT. BMI=weight (kg)/height squared (m2). BMI correlates with body fat (ADIPOSE TISSUE). Their relationship varies with age and gender. For adults, BMI falls into these categories: below 18.5 (underweight); 18.5-24.9 (normal); 25.0-29.9 (overweight); 30.0 and above (obese). (National Center for Health Statistics, Centers for Disease Control and Prevention) (Experimental Factor Ontology, EFO_0004340)

Set type: biological term
Association: gene-biological term associations from literature-supported statements describing functions of genes
Measurement: association by literature curation

Genes (212):
POMC, HSD11B1, CD247, BGLAP, CD68, IL10, MSH2, GHSR, STK33, THADA, ASIP, GHRL, OGG1, CYP11B2, IL33, DRD4, ACP1, GIP, GPT, TCF7L2, ANKH, CXCR4, FGF21, SOST, NPY5R,
FAM241A, VLDLR, NOS3, ABCB1, GHR, PTGES2, SLC10A2, APLNR, BDNF, GNB3, PYY, ACE, NPPA, ADIPOR1, FAAH, UCP3, ABCA1, GGT1, GAD2, IL1A, NEUROG3, HLA-C, CHRNA4, CYP2C19, AGRP,
MAP2K5, INSIG2, DPP4, CAPN10, UCP1, IGFBP3, LPGAT1, CYP19A1, APOA5, IGFBP2, CYP17A1, HTR2A, GGT2P, SLC6A4, C4A, CCL20, CCL2, MAOA, MC4R, AGER, IGF1, VDR, TP53, CRP, ADM,
PRKCA, FTO, F3, CETP, PF4, RLN1, RBP4, GLP1R, GOT1, ESR1, ESR2, RARRES2, VEGFA, MGLL, DIO2, TNFRSF1A, FGA, APLN, FNDC5, FAIM2, AGTR1, TPH1, NR3C1, MMP9, IL1RN,
LEPR, RPL21P7, SGCZ, CHRNA3, TNF, CDKN2A, ITLN1, MLH1, PRDX3, CFTR, APOE, LEPQTL1, FGF23, C3, GH1, LHB, UCP2, LCT, GABRA2, MRC1, IRS1, AGTR2, NR3C2, SIRT1, APOB,
CLOCK, TMEM18, MTHFD1, SOCS3, MAP1LC3A, PPP1R3A, NNT, MTHFR, TGFBI, FABP4, LIN28B, CDX2, PRKAR1A, SDC1, IL4R, KCNK9, AHSG, PEPD, CHGA, IL6, LPA, TFRC, ADRB2, CNR1, STAT3,
ENO2, AIF1, ADAMTS13, UGT1A1, LCN2, LEP, LGALS3, HHEX, GCG, CHRNA5, PGR, LIPC, APOA2, CNR2, PPARA, USF1, COPA, AMH, PPARD, PPARG, LBP, ERBB2, ADRB1, IAPP, MIF,
LMNA, MMP3, TNFRSF1B, SERPINE1, PRL, TF, ADIPOQ, OXTR, FOXA2, RETN, CASR, KLK3, TAS2R38, ARNT2, CTNNB1, HMGA2, NPPB, IL12B, MTTP, SHBG, INS, IGFBP1, ADIPOR2, ENPP1, MTNR1B,
MSH6, NAMPT, CST3, APOC3, RAD51B, STS, WNT10B, HTR2C, SLC2A10, PMS2, ADRB3, ATP2A2
